Organism: Mus musculus (genes given as human orthologs)
Source: ChEA3, ENCODE ChIP-seq library
Content: genes bound by the factor in one ENCODE ChIP-seq experiment

Putative targets (1328):
ALG1, INF2, HELZ2, PDCD7, SHC4, BTG2, TNK2, YWHAH, CDK7, LCN12, GLOD4, USO1, AFMID, GSTM4, ING3, KANK3, CSF2RA, MAPK1, UFSP2, GAB3, UNC119B, SNORD35A, IFT172, SLC35A4, MX1,
MCM6, BOD1L1, UQCRQ, NFAT5, TUBB2B, KCNK10, LITAF, UBR4, TGIF1, KMT2E, USP40, P2RY2, PPP2R5B, RNASEH2C, CNTD1, TSPAN2, GRN, PLAU, SNORD34, BSDC1, HMMR, SCAMP2, SENP2, IL12A, KLHL15,
NTAQ1, PGP, PSMD8, CDCP2, PRKCD, ADAMTS6, ISG20, KCNQ1OT1, NOXA1, RAD51AP1, KYNU, CBX8, ARPC5L, CD151, ASPM, IFNLR1, TXNL4B, AURKB, FDXR, MYL6, IFI44, ARHGAP30, PLD4, EIF5A, RGS2,
ANKRD55, BMPR2, METAP1, CAMK2A, PTPRJ, F12, SFT2D1, TRAF1, APOLD1, KCNAB3, DUSP16, CFAP210, LAMC1, CEP120, ACTR1B, MND1, SAT1, PSMB8, NFKBIZ, GIN1, TMEM60, SNTB2, NCDN, CCDC22, MCRIP1,
ATP13A3, KYAT1, IBA57, NOLC1, KBTBD11, CCDC80, MAP3K8, LGALS1, DCTN3, TBL1X, ITGAX, CTPS2, GTF2F1, CCDC43, SERPINB9, ST3GAL1, CD2, CFAP45, DSN1, ERICH1, PIK3R6, OGFOD1, SOSTDC1, NAF1, SYNPO,
TIPRL, SDCBP2, NEK8, BBC3, RECQL5, PABPN1L, VPS25, GARIN1A, ALOX15, KLHL12, QSER1, UBALD1, NDUFB6, ARF1, RAPGEF1, GALNT1, IL11, TK1, CD69, STAT3, SNORD68, KCTD12, NAPEPLD, POLE, IL10,
GNAI1, DYNLT4, IPPK, PPP1R15B, PLOD3, MEAF6, ZWINT, BATF3, USP28, MTTP, IARS2, CLTC, TMEM53, CCR3, MT3, SEMA4C, INPP5D, ATG5, GIGYF2, TCF25, CEBPG, H2AJ, GRIPAP1, IRF2BPL, ACADS,
NLRX1, DUSP1, NFKBIL1, CENPP, CXCR5, FANCE, XRN2, DHX33, C3AR1, CHCHD5, PREX1, BIVM, GOT1, MAN2A1, SNRNP35, SLC35B2, MAP3K11, PPT1, CD82, GARS1, STK32A, SMG5, SNU13, SAP30BP, RHOA,
BLK, INTS13, PPP1R2, FANCI, ENTPD1, CUL1, DVL1, NT5DC3, CRPPA, RPL13, MFHAS1, SPIRE2, GOT2, RC3H1, COBLL1, PIK3IP1, TPD52L2, PHKB, CCDC122, INIP, SLC20A2, SNX32, SH2D2A, TSG101, TMEM183A,
DMRTB1, IFT20, CINP, LRRC25, H4C14, TCHHL1, ZNF106, LRP10, DEFB4A, LLGL2, CDH17, PEX3, EGLN2, ACOX3, PPIG, GARIN5A, BCL6B, EXOC5, SNORA70, SLC2A5, GLIPR2, FAM162B, ADPRH, METTL13, CNBP,
TIMCC, DHRS7B, NUDT18, TXNDC16, FBLIM1, SPOP, LASP1, FRAT2, CNGB3, FAM220A, PSMA2, POLR1H, CYBB, ADCY10, TRAPPC1, LMF1, TRAFD1, JAZF1, EIF4E2, EPCAM, RABGAP1L, MZB1, RASGRP3, H2AC11, EIF3K,
ASPA, SUCO, ZFAND3, NOTCH1, VPS51, ENTPD6, UBAP1, ZFYVE26, SMAP1, RLBP1, RPF1, MALT1, ING4, RBBP7, SYPL2, MYBL2, SKIL, HEG1, ALDOA, TRIM69, PELI1, STX11, OSM, MBTD1, INPP4A,
CD74, SLC1A5, SIAH3, CCR6, IQGAP3, MBNL1, CLASP2, CAMTA1, CBLC, ITFG1, GTF2H4, UBE2V1, LTB, UGDH, AIF1, SYT11, LPCAT3, CRTC1, ZBTB38, CRYZL1, SPATA17, ZNRF2, NRL, AMN1, ITPRIPL1,
NRG4, MIR183, ZPBP2, RPP38, NF1, CUTA, IL5RA, STARD5, ARID5A, GPR35, SIK1, EHD3, FANK1, MMS22L, RNF43, EIF4A1, PIGH, STK40, PLA1A, SPAG9, PLEKHA3, HPGDS, GBP2, HECA, KIF2A,
ZFAND5, TRIM45, PTCH1, EIF3D, ZFP1, SRGN, ALOX5, HEXIM2, HIVEP1, ATXN2L, RABGGTA, PLEKHH2, MYBPH, NUP160, ANKRD54, SKIDA1, USP44, THUMPD3, DKKL1, LCK, TMEM184B, INPP5B, TMUB2, HPS6, OOSP1,
DUSP22, OXSR1, DCLRE1A, ZBTB10, NAPSA, FURIN, LPXN, RAB11B, RCC2, PHTF2, MRPS33, NUP58, TMEM38A, FNIP1, CAMK2D, GLYR1, BIRC5, SRP19, SREBF2, JPT1, PCDH12, ABCC10, CRIM1, SLC25A45, BTBD9,
ASPH, SPSB2, FNDC7, IFNA4, SLC25A37, CSN3, SYN1, ATP6V0E1, TNFAIP3, IL4, CPD, COQ7, MMGT1, DSCR8, UBE2G1, NINJ2, PRMT9, IRAG2, CDC42EP4, ATXN1, RPL39L, ESYT1, SH3GL1, IL21, PPFIA3,
PLEKHA1, ARHGAP11A, SDC4, CLEC12A, HSPB3, H2BC11, SFXN3, FUT1, DTD1, CASTOR2, ACOD1, DNAI3, UBC, H2AC25, ABI1, ARMCX5, CPSF3, DESI2, CLIP4, AGMO, MXRA8, TICAM2, GIT1, XBP1, ORMDL3,
PPP1R10, ITGB1BP1, DUSP8, RSL1D1, SLC6A12, NQO2, FBXW9, PARP10, POLR1HASP, SPI1, ATF6, CNBD2, YJU2, FTSJ1, PLIN2, CCSER2, TICAM1, PPP1R11, IER5L, SLC2A9, CDKL5, QTGAL, SOCS7, BAZ2B, PLCD3,
FOSL1, LBH, CCDC50, HUWE1, DLEU2, PDCL3, CCR5, AGGF1, PELP1, ZBTB21, LANCL2, MBNL2, PRSS41, POLR2M, EHD1, RALGAPB, AFF1, PDPK1, NDFIP1, TEX14, MAGT1, METTL16, CREB1, CTTNBP2NL, MYO1E,
GGPS1, TUBB6, RAB30, HAX1, TBC1D25, JUND, CD80, DUSP10, COQ8B, TNFAIP1, DAPP1, LNPEP, CLINT1, BABAM2, NFRKB, KCTD3, TMEM71, HIGD2A, MARCKS, SETD2, LSP1, KCNMB3, PNPLA8, ALPK2, CBX5,
MIR155, MCOLN2, PLPP1, BTG3, PSD4, ATP10D, ATG16L2, UTY, RAD51C, GRXCR1, LIMD1, OXSM, TTC1, RPS11, EVI2B, BANF1, ACADL, H1-1, OCIAD2, KLHL41, SLC25A11, GEM, RNF19B, PGGHG, SLC43A2,
JAK2, GPATCH2, CD86, CD22, CDCA4, LRRTM2, ZMYM4, ETNPPL, GUSB, EDC3, NUDT21, EPS15, GPR107, SCARB1, NOL8, SHCBP1, ANKS1A, PCGF5, UXT, SNORD32A, ZFP91, BLNK, PON2, RPL36A, CD5,
TNFRSF8, GRK2, OSGIN2, DEK, PDCD1, ELL3, BNIP2, PICALM, GLUD1, RASL10A, STIL, CREB3L2, TINF2, MXD1, ATAD1, KIF3B, PLEKHM1, RAD23A, SESN3, CPNE1, ARIH2, GPR137C, GPR82, ARF6, CIC,
NEAT1, NKAIN1, BTBD19, CD70, EMC10, SNX9, ERP29, PIK3CA, ELOB, DCTN2, MAP2K5, XIRP1, SCPEP1, ELMO1, POLR2I, NR1D1, IL13, ZMYND11, RAB44, ITGA4, PHLDA3, FN1, PRC1, WDFY2, FBXW11,
SLC25A51, GSK3B, EIF4E, UBE2H, TBC1D23, AIFM2, SLC25A44, EIF4E3, FLACC1, METTL8, MYNN, IRF4, KLF7, TUBA1A, CASP1, CCDC15, TBCE, WSB1, RNPS1, USP9X, SESN2, PLK4, CP, DAAM1, PTPN22,
USP25, PNRC1, ARHGEF38, GPR65, FAM53C, PMEPA1, PRRG4, TNFSF14, PTPN1, MRPL32, ELK3, HOXB8, YPEL5, PACSIN1, CLPP, PLEK, GPR18, LAT2, MDM2, UBL3, SEC11C, MAP4, TANC2, PSMD11, PTPRS,
ATG2A, CNOT6L, RANBP1, WDR62, DUSP2, AFG3L1P, SNX30, FOXO3, ENSA, ADAP1, ASXL1, LIME1, BRAF, UNK, RORB, PPM1A, GPRASP1, ZAR1L, PIK3AP1, CLDN4, SLC25A5, CREB5, SNORD33, APCS, SLC38A1,
GPR174, VPS37B, IL3RA, DAP, TMEM140, STMN4, LYZL1, ZCCHC13, RASSF7, H1-8, TCEAL9, ACSL4, MRM3, SH2B3, PIK3R3, EIF4ENIF1, ARHGAP19, POU2F2, ANAPC10, ENTPD5, NECAP1, HIVEP3, LEMD3, SNRPA, IL15,
ATP6V1G2, PDAP1, IRF7, SLC1A4, PAF1, MIR27A, BECN1, PCDHGA2, MRPS30, SPCS3, H4C16, DUSP18, KLF11, TMEM116, CXCL10, FCRL5, ZNHIT1, PDZD7, CETN1, LACC1, SNORA20, JAK1, AKNA, VAMP2, TMEM33,
PXMP2, TNF, TAF8, KRT7, ACBD4, TOMM5, SNX20, NPPB, RAB35, FUT8, H4C1, TLR3, TSLIG3A, MS4A1, IMPDH1, RPL18, PLSCR1, SEC23B, GPR132, TMEM151B, ST8SIA6, DENND5A, ADH5, ERLIN1, MIR22,
NCKIPSD, MED29, ARHGAP15, DNAJC5B, SNX27, TMEM222, L3MBTL3, MIR96, IL21R, MAP3K14, MNT, BTN2A2, SCARB2, LY75, TMSB4X, NR4A2, SMIM7, MIR21, MYH2, MIR22HG, PIM1, PGAP6, POLD3, CMSS1, RBM3,
ARHGAP22, TUBA1C, NAALAD2, TBP, ZFP36L1, ARRB2, ZYX, MAP4K3, SCG2, ECHDC3, CBLN3, RASSF2, PHOSPHO2, TLE3, TMX3, HPCAL1, RAD18, BIRC6, DHX38, G6PC3, ATP6AP2, LENG8, XPO5, PTK2, AGPAT4,
FGF21, CREBZF, USP36, SCRN1, SPRED2, AP3M2, SNRPA1, ANKRD40, KXD1, YEATS4, AK5, HILPDA, OSGEPL1, EIF1AD, TIRAP, MED14, DYNC2LI1, AK8, SNX11, UBE2B, CHIT1, ZFAND2A, MRTFA, RBPMS, BUD31,
RPH3A, IL12B, IGF2R, CORO7, TRMT2A, CBX7, IL18, SBDS, BTAF1, IGFBP2, MRPL16, ZBP1, FLI1, ADNP2, GRM6, ITSN1, ZBTB32, CBARP, SLAMF9, TCTA, NOP58, P2RY13, RYR3, KRTAP3-2, RPL26,
CD53, RUNX1, LPAR6, DUSP3, DENND2D, RGS13, CTLA4, NOS2, OSMR, NHLRC2, FNDC3A, CFP, NMNAT3, PPAN, CHPF, SNORD35B, NDUFA10, ODAD4, CYSLTR1, SSR3, TACO1, STAT4, FGD3, SUSD3, ISCU,
VRK3, KBTBD7, MAST2, TBCB, SLC35H1, NUDCD2, EIF5, SPAG11A, TMPO, ACAD9, BMP8B, SNRNP70, ALS2, TNFSF13B, CD52, POLH, ING5, ISCA1, CKAP4, ROCK2, MIR491, BBS12, ABHD11, EBI3, BBOF1,
IARS1, NUFIP1, BTBD2, BHLHE40, NEMP1, ZSWIM1, UBQLN1, POLD4, ARMCX6, TLR9, LRRFIP2, RASGRF2, IL2RG, FAM89A, SNAPC5, TOMM40, MAGI2, ANKRD34C, KIF23, ARPC2, RNASEL, DTYMK, SPTY2D1, ISY1, MCOLN3,
NARS1, ANKRD42, CD200R1, LSM14A, XRCC5, ABCE1, RBM12, WDFY4, CITED2, SLC38A6, HSP90AB1, SNX16, HAAO, BCL10, TUT4, MCL1, SEPTIN7, RHOD, MPP2, MCUR1, SYNGR2, ARID1A, KTN1, SIGMAR1, GTPBP2,
P4HB, REL, ITGB1, RASGRP2, NCKAP1, CENPU, AP2B1, CLK4, SIRT6, RHOJ, SCAND1, CASS4, OLFML3, FCGR2B, FHIP1B, DUSP14, HMGB2, DHRS13, FAM167B, TLCD1, PSORS1C2, NAA20, CD180, TTLL7, SLC25A19,
TAPBP, BANP, CD5L, RAB3B, CCNI, EOGT, MYL12A, POSTN, IER2, PPP2CA, BCO2, A4GALT, CMAS, PRKAA1, IFT57, MIR23A, CASP7, MIDEAS, UBD, POU2AF1, DAPK3, ST7, GLIPR1, DHX32, ATF3,
CLIC1, TLR4, TOX3, LGALS8, SLC38A7, H3C1, PLK3, RAB11FIP1, SUMF1, ZC3H4, DENND2B, MAFF, CDHR5, AFTPH, DNAJA2, IL2RA, TET1, GPR68, NFKBIE, MRPS22, UBN2, PRNP, SHLD2, MAPK6, LY96,
SFT2D2, NCF1, DENND3, NIBAN1, MAFG, TRMT5, ANKRD24, PPP1R16B, UBN1, TBL3, ANKRD13C, LY6G6C, CGGBP1, EIF2D, NFKBIA, GPATCH4, CDC42, BTK, FGF1, CCT6B, SLC16A10, SUGT1, TMEM198, SLCO5A1, GPX3,
SOX15, RCCD1, MRI1, SP3, SSC5D, HSCB, SH2D4B, RIMS3, PPIP5K2, RIPOR2, PAK6, JUN, PPM1M, SCYL2, NAPA, PDE1B, SOCS5, S1PR1, SH3BP5L, SPHK2, GRAP, GBP7, CACNA1F, CYFIP2, P2RY12,
RHOQ, LUC7L2, KDM2B, APBB3, SMIM3, SCT, MDC1, VPS54, SMAD9, LCLAT1, LARS1, FGFR1OP2, AGBL2, GNS, ESM1, TMEM128, TET2, PIGV, MIR9-2, SLC17A5, DOCK2, NRARP, TM9SF4, ANKK1, ATP5F1D,
RRM2, PLEKHO2, IL15RA, VPS37C, UBE2G2, UBXN4, MINPP1, UTP18, RPL10, KLF6, TYW1, CD40, NEIL2, GSTT4, TLE6, CNPY3, MAP3K19, ANKRD33B, CABS1, RBKS, DGKG, LSM4, CBFA2T3, METTL21A, MUC20,
HTRA4, TMEM106A, UBXN11, GATM, TANK, DCAF1, GEMIN6, LIN9, MPZL3, APOOL, WTAP, BIRC3, SEC24D, APBA1, TIMM22, NABP1, NEU1, PLBD2, OTOS, ADAT2, SLAMF6, CD274, ELP5, MIR24-2, PPFIA4,
CASP4, BIN2, RFX7, PIK3CG, ESYT3, AIM2, CCNG2, PTPRC, PPP2R1A, BCOR, BSPRY, UBL7, PLP2, IGSF8, SLK, MGAT4A, TOP1MT, SSH2, MPZL2, SLC25A23, ATP2A3, CNIH4, GTF2A1, CUL5, BLTP3B,
C1QTNF1, HNRNPA1, CMTM6, HOMER1, AKNAD1, TIGIT, PML, TIMM50, LARP7, DENND4B, ACOT2, NOP16, TYW2, ZFYVE16, PDHB, LRCH3, CTDNEP1, CCR9, SLC43A3, COA3, CYCS, SRGAP3, C7, GSX1, DAB2,
KAT2B, RNF183, ERCC1, SACK1G, GIMAP5, CHEK2, SYNJ1, CNTROB, GPR171, FBXL4, CLSTN3, GFRAL, MILR1, CPEB2, MAP4K1, NYX, PPM1B, KNL1, ATP6V0A1, MYH13, CCL22, ARL5A, PSMB1, ZMAT3, RPS9,
OCIAD1, DPY19L4, FAR1, FARP1, F9, AMZ2, ZHX2, SRPK3, SRR, H4C9, TIMD4, ZKSCAN1, YLPM1, TAF7L, SMG6, SLC39A13, AP5M1, SUMF2, PCNX3, DDHD1, GYPC, RNF167, ARID4B, AFF3, TRIB1,
LRRC8A, ZCCHC7, WDR45, ALPL, ELF4, RUFY1, MEN1, TNFSF8, ASL, TDG, GBP3, DAGLA, CD19, FAIM, BBS7, KIF13B, DAP3, HESX1, ATP6V0C, CARD11, MRPS18B, RHOB, UBALD2, RAD51B, LETM2,
TTC4, SEC16B, MASP2, CD3E, POGLUT2, SYTL1, DCAF17, TECPR2, VPS45, TRMT10A, RNF157, CCR1, ADGRE1, ARHGAP26, NME1, TMEM125, EVI2A, ITFG2, BET1, DYNC1LI1, CSDC2, MAP3K4, CDIP1, EYA3, TUBB3,
PRKAB1, ARID3B, HOXA10

Experiment (factor, cell type, genome): JUN CH12LX MM9
